Organism: Mus musculus
Source: TFLink, small- and large-scale evidence (part 1 of 3)

Targets (12190):
1110004F10Rik 1500011B03Rik 1600014C23Rik 1700001O22Rik 1700010I14Rik 1700020L13Rik 1700020N01Rik 1700056E22Rik 1700064H15Rik 1700102P08Rik 1700113H08Rik 1810010H24Rik 1810024B03Rik 1810049J17Rik 1810062G17Rik 2010109A12Rik 2010315B03Rik 2200002J24Rik 2210016L21Rik 2210418O10Rik 2310009B15Rik 2310022A10Rik 2310033P09Rik 2310057M21Rik 2310061I04Rik
2410002F23Rik 2510039O18Rik 2610008E11Rik 2610021A01Rik 2610318N02Rik 2700049A03Rik 2810021J22Rik 2810408A11Rik 3110001I22Rik 3110070M22Rik 3300002I08Rik 4833439L19Rik 4930433I11Rik 4930447C04Rik 4930503L19Rik 4930507D05Rik 4930519G04Rik 4930519P11Rik 4930522L14Rik 4930523C07Rik 4930524J08Rik 4930544D05Rik 4930550C14Rik 4930558K02Rik 4931422A03Rik
4933406P04Rik 4933408J17Rik 4933424G06Rik 4933427D14Rik 4933428G20Rik 4933430I17Rik 5730522E02Rik 5730596B20Rik 6030452D12Rik 6430548M08Rik 6430550D23Rik 6820408C15Rik 9130008F23Rik 9130213A22Rik 9130230L23Rik 9230106D20Rik 9430015G10Rik 9430069I07Rik 9530068E07Rik 9930022D16Rik A030005K14Rik A130057D12Rik A330017A19Rik A430033K04Rik A530084C06Rik
A630001G21Rik A730049H05Rik A730061H03Rik A730071L15Rik A830005F24Rik A930002H24Rik A930004D18Rik A930033H14Rik AA474408 Aaas Aacs Aadat Aagab Aak1 Aamdc Aamp Aanat Aar2 Aars1 Aars2 Aarsd1 Aasdh Aasdhppt Aatf Aatk
AB124611 Abca1 Abca12 Abca14 Abca15 Abca17 Abca2 Abca3 Abca4 Abca5 Abca6 Abca7 Abcb10 Abcb1a Abcb1b Abcb6 Abcb7 Abcb8 Abcb9 Abcc1 Abcc10 Abcc3 Abcc4 Abcc5 Abcd1
Abcd3 Abcd4 Abce1 Abcf1 Abcf2 Abcf3 Abcg1 Abcg2 Abhd10 Abhd11 Abhd12 Abhd13 Abhd14a Abhd14b Abhd15 Abhd16a Abhd17a Abhd17b Abhd17c Abhd18 Abhd2 Abhd4 Abhd5 Abhd6 Abhd8
Abi1 Abi2 Abi3 Abitram Abl1 Abl2 Ablim1 Ablim2 Ablim3 Abo Abr Abracl Abraxas1 Abraxas2 Abt1 Abtb1 Abtb2 Acaa1a Acaa2 Acaca Acacb Acad10 Acad11 Acad12 Acad8
Acad9 Acadl Acadm Acads Acadsb Acadvl Acap1 Acap2 Acap3 Acat1 Acat2 Acbd3 Acbd4 Acbd5 Acbd6 Accs Accsl Acd Ace Acer2 Acer3 Acin1 Ackr3 Ackr4 Acly
Acnat1 Aco1 Aco2 Acot11 Acot13 Acot2 Acot7 Acot8 Acot9 Acox1 Acox3 Acp1 Acp2 Acp3 Acp4 Acp5 Acp6 Acrbp Acsbg1 Acsf2 Acsf3 Acsl1 Acsl3 Acsl4 Acsl6
Acss1 Acss2 Acta1 Actb Actg1 Actl6a Actl6b Actn1 Actn3 Actn4 Actr10 Actr1a Actr1b Actr2 Actr3 Actr3b Actr5 Actr6 Actr8 Acvr1 Acvr1b Acvr2b Acvrl1 Acy1 Acyp1
Acyp2 Adam10 Adam11 Adam12 Adam15 Adam17 Adam19 Adam22 Adam3 Adam4 Adam8 Adam9 Adamts1 Adamts10 Adamts12 Adamts17 Adamts2 Adamts6 Adamts7 Adamts9 Adamtsl2 Adamtsl4 Adamtsl5 Adap1 Adap2
Adar Adarb1 Adat1 Adat3 Adck1 Adck2 Adck5 Adcy10 Adcy3 Adcy7 Adcy9 Adcyap1r1 Add1 Add3 Adgra1 Adgrb1 Adgrb2 Adgrb3 Adgre1 Adgre4 Adgre5 Adgrf3 Adgrg6 Adgrl1 Adgrl2
Adgrv1 Adh5 Adh7 Adi1 Adig Adipor1 Adipor2 Adk Adm Adnp Adnp2 Ado Adora2b Adpgk Adprh Adprm Adprs Adra1a Adra1d Adra2b Adrb2 Adrm1 Adsl Adss1 Adss2
Aebp2 Aen Afap1 Afdn Aff1 Aff4 Afg1l Afg2a Afg3l1 Afg3l2 Afmid Afp Aftph Aga Agap1 Agap3 Agbl3 Agbl5 Agfg1 Agfg2 Aggf1 Agk Agl Agmo Ago1
Ago2 Ago3 Agpat1 Agpat2 Agpat3 Agpat4 Agpat5 Agps Agrn Agt Agtpbp1 Agtr1a Agtr1b Agtrap Ahctf1 Ahcy Ahcyl1 Ahcyl2 Ahdc1 Ahi1 Ahnak Ahrr Ahsa1 Ahsa2 AI987944
Aida Aif1 Aif1l Aifm1 Aim2 Aimp1 Aimp2 Aip Airim Ajuba Ak1 Ak2 Ak3 Ak5 Ak6 Ak7 Ak8 Ak9 Akain1 Akap1 Akap10 Akap11 Akap12 Akap13 Akap17b
Akap5 Akap7 Akap8 Akap8l Akap9 Akip1 Akirin1 Akirin2 Akna Akr1a1 Akr1b1 Akr1b10 Akr1c13 Akr1e1 Akr7a5 Akt1 Akt1s1 Akt2 Akt3 Aktip Alad Alas1 Alcam Aldh16a1 Aldh18a1
Aldh1a1 Aldh1a2 Aldh1a3 Aldh1b1 Aldh1l1 Aldh2 Aldh3a2 Aldh3b1 Aldh4a1 Aldh5a1 Aldh6a1 Aldh7a1 Aldh9a1 Aldoa Aldoc Alg1 Alg10 Alg11 Alg12 Alg13 Alg14 Alg2 Alg3 Alg5 Alg6
Alg8 Alg9 Alkbh1 Alkbh2 Alkbh3 Alkbh4 Alkbh5 Alkbh6 Alkbh7 Alkbh8 Alms1 Alox5ap Aloxe3 Alpk1 Alpk3 Alpl Als2 Als2cl Alyref Alyref2 Amacr Ambra1 Amd1 Amdhd1 Amdhd2
Amelx Amer1 Amigo3 Ammecr1l Amn1 Amot Amotl2 Ampd2 Ampd3 Amz1 Amz2 Anapc1 Anapc10 Anapc11 Anapc13 Anapc15 Anapc16 Anapc2 Anapc4 Anapc5 Anapc7 Ang Angel1 Angel2 Angpt2
Angptl2 Angptl4 Angptl8 Ank2 Ank3 Ankef1 Ankfy1 Ankhd1 Ankib1 Ankk1 Ankle1 Ankle2 Ankmy1 Ankmy2 Ankra2 Ankrd1 Ankrd10 Ankrd12 Ankrd13a Ankrd13b Ankrd13c Ankrd13d Ankrd16 Ankrd17 Ankrd23
Ankrd24 Ankrd26 Ankrd27 Ankrd28 Ankrd29 Ankrd33b Ankrd35 Ankrd37 Ankrd39 Ankrd40 Ankrd42 Ankrd44 Ankrd46 Ankrd50 Ankrd52 Ankrd54 Ankrd55 Ankrd6 Ankrd65 Ankrd9 Anks1 Anks1b Anks3 Anks6 Ankzf1
Anln Ano1 Ano10 Ano2 Ano4 Ano6 Anp32a Anp32b Anp32e Antkmt Antxr2 Anxa1 Anxa11 Anxa2 Anxa2r2 Anxa3 Anxa4 Anxa5 Anxa6 Anxa8 Aoah Aox1 Ap1ar Ap1b1 Ap1g1
Ap1g2 Ap1m1 Ap1s1 Ap1s2 Ap1s3 Ap2a1 Ap2a2 Ap2b1 Ap2m1 Ap2s1 Ap3b1 Ap3d1 Ap3m1 Ap3m2 Ap3s1 Ap3s2 Ap4b1 Ap4e1 Ap4m1 Ap5b1 Ap5m1 Ap5s1 Ap5z1 Apaf1 Apba1
Apba2 Apba3 Apbb1 Apbb1ip Apbb2 Apbb3 Apc Apeh Apela Apex1 Apex2 Aph1a Aph1b Aph1c Api5 Apip Aplf Aplp2 Apmap Apob Apobec1 Apobec3 Apobr Apoe Apol10b
Apol6 Apol8 Apold1 Apoo Apool App Appbp2 Appl1 Appl2 Aprt Aptx Aqp11 Aqp3 Aqp7 Aqp9 Aqr Araf Arap1 Arap2 Arb2a Arc Arcn1 Arel1 Arf1 Arf2
Arf3 Arf4 Arf6 Arfgap1 Arfgap2 Arfgap3 Arfgef1 Arfgef2 Arfip1 Arfip2 Arfrp1 Arg1 Arg2 Arglu1 Arhgap1 Arhgap10 Arhgap11a Arhgap12 Arhgap15 Arhgap17 Arhgap18 Arhgap19 Arhgap20 Arhgap21 Arhgap22
Arhgap23 Arhgap24 Arhgap25 Arhgap26 Arhgap27 Arhgap29 Arhgap30 Arhgap31 Arhgap33 Arhgap35 Arhgap39 Arhgap4 Arhgap40 Arhgap44 Arhgap45 Arhgap6 Arhgap9 Arhgdia Arhgdib Arhgef1 Arhgef10 Arhgef10l Arhgef11 Arhgef12 Arhgef15
Arhgef16 Arhgef17 Arhgef18 Arhgef19 Arhgef2 Arhgef3 Arhgef37 Arhgef39 Arhgef4 Arhgef40 Arhgef6 Arhgef7 Arhgef9 Arid1a Arid1b Arid2 Arid3a Arid3b Arid4a Arid4b Arid5a Arid5b Arih1 Arih2 Ark2c
Ark2n Arl1 Arl10 Arl11 Arl13b Arl14ep Arl15 Arl16 Arl2 Arl2bp Arl3 Arl4a Arl4c Arl4d Arl5a Arl5b Arl5c Arl6 Arl6ip1 Arl6ip4 Arl6ip5 Arl6ip6 Arl8a Arl8b Armc1
Armc10 Armc5 Armc6 Armc7 Armc8 Armc9 Armcx5 Armh1 Armh3 Arnt Arpc1a Arpc1b Arpc2 Arpc3 Arpc4 Arpc5 Arpc5l Arpin Arpp19 Arrb1 Arrb2 Arrdc1 Arrdc2 Arrdc3 Arrdc4
Arrdc5 Arsa Arsb Arsg Arsk Art2b Art3 Art4 Artn Arv1 Arvcf Arx Asah1 Asap1 Asap2 Asap3 Asb1 Asb10 Asb13 Asb14 Asb15 Asb3 Asb4 Asb6 Asb7
Asb8 Asb9 Ascc1 Ascc2 Ascc3 Ascl4 Asf1a Asf1b Asgr2 Ash1l Ash2l Asic3 Asl Asns Asnsd1 Aspa Asph Asphd2 Aspm Aspscr1 Asrgl1 Ass1 Aste1 Astl Astn1
Asxl1 Asxl2 Atad1 Atad2 Atad2b Atad3a Atad5 Atat1 Atcay Ate1 Atf1 Atf2 Atf3 Atf4 Atf5 Atf6 Atf6b Atf7 Atf7ip Atf7ip2 Atg10 Atg101 Atg12 Atg13 Atg14
Atg16l1 Atg16l2 Atg2a Atg2b Atg3 Atg4a Atg4b Atg4c Atg4d Atg5 Atg7 Atg9a Atg9b Atic Atl1 Atl2 Atl3 Atm Atmin Atn1 Atoh8 Atosa Atosb Atox1 Atp10a
Atp10d Atp11b Atp11c Atp13a1 Atp13a2 Atp13a3 Atp1a1 Atp1a2 Atp1a3 Atp1b1 Atp1b3 Atp23 Atp2a2 Atp2a3 Atp2b1 Atp2b4 Atp2c1 Atp4a Atp5f1a Atp5f1b Atp5f1c Atp5f1d Atp5f1e Atp5if1 Atp5mc1
Atp5mc2 Atp5mc3 Atp5me Atp5mf Atp5mg Atp5mj Atp5mk Atp5pb Atp5pd Atp5pf Atp5po Atp6ap1 Atp6ap2 Atp6v0a1 Atp6v0a2 Atp6v0b Atp6v0c Atp6v0d1 Atp6v0e Atp6v1a Atp6v1b2 Atp6v1c1 Atp6v1d Atp6v1e1 Atp6v1f
Atp6v1g1 Atp6v1g2 Atp6v1h Atp7a Atp7b Atp8a1 Atp8b2 Atp8b3 Atp8b4 Atp9b Atpaf1 Atpaf2 Atpsckmt Atr Atraid Atrip Atrn Atrnl1 Atrx Atxn1 Atxn10 Atxn1l Atxn2 Atxn2l Atxn3
Atxn7 Atxn7l1 Atxn7l2 Atxn7l3 Atxn7l3b AU040320 AU041133 Auh Aunip Aup1 Aurka Aurkaip1 Aurkb Auts2 Aven Avl9 Avpi1 AW146154 AW554918 Axdnd1 Axin1 Axin2 Axl AY074887 Azi2
Azin1 Azin2 B230217C12Rik B230307C23Rik B2m B3galnt2 B3galt2 B3galt4 B3galt5 B3galt6 B3gat3 B3glct B3gnt2 B3gnt7 B3gnt8 B3gnt9 B430305J03Rik B4galnt1 B4galnt3 B4galt1 B4galt2 B4galt3 B4galt4 B4galt5 B4galt6
B4galt7 B4gat1 B930094E09Rik B9d1 B9d2 Baalc Babam1 Babam2 Bacc1 Bace1 Bace2 Bach1 Bach2 Bad Bag1 Bag2 Bag3 Bag4 Bag5 Bag6 Bahcc1 Bahd1 Baiap2 Baiap2l1 Bak1
Bambi Banf1 Bank1 Banp Bap1 Bard1 Barhl1 Barx2 Basp1 Batf Batf2 Batf3 Bax Baz1a Baz1b Baz2b Bbc3 Bbip1 Bbof1 Bbs1 Bbs10 Bbs12 Bbs2 Bbs4 Bbs5
Bbs7 Bbs9 Bbx BC024139 BC024978 BC025920 BC029722 BC034090 BC035044 BC049762 BC051142 BC106179 Bcam Bcan Bcap29 Bcap31 Bcar1 Bcar3 Bcas1 Bcas2 Bcas3 Bcat1 Bcat2 Bccip Bcdin3d
Bckdha Bckdhb Bckdk Bcl10 Bcl11a Bcl11b Bcl2 Bcl2a1b Bcl2a1d Bcl2l1 Bcl2l11 Bcl2l12 Bcl2l13 Bcl2l2 Bcl3 Bcl6 Bcl6b Bcl7a Bcl7b Bcl7c Bcl9 Bcl9l Bclaf1 Bclaf3 Bcor
Bcorl1 Bcr Bcs1l Bdh1 Bdh2 Bdkrb2 Bdp1 Becn1 Bend3 Bend5 Bend6 Best1 Bet1 Bet1l Bfar Bfsp1 Bfsp2 Bglap Bglap3 Bhlha15 Bhlhb9 Bhlhe40 Bhlhe41 Bicd1 Bicd2
Bicdl1 Bicdl2 Bid Bin2 Bin3 Birc2 Birc3 Birc5 Birc6 Bivm Blcap Blk Blm Blmh Blnk Bloc1s1 Bloc1s2 Bloc1s3 Bloc1s4 Bloc1s5 Bloc1s6 Bltp1 Bltp3a Bltp3b Blvra
Blvrb Blzf1 Bmal1 Bmal2 Bmf Bmi1 Bmp1 Bmp2 Bmp2k Bmp7 Bmp8a Bmpr1a Bmpr1b Bmpr2 Bms1 Bmx Bmyc Bnc1 Bnc2 Bnip1 Bnip2 Bnip3 Bnip3l Bod1 Bod1l
Bok Bola1 Bola2 Bola3 Boll Bop1 Bora Borcs5 Borcs6 Borcs7 Borcs8 Bpgm Bphl Bpnt1 Bpnt2 Bptf Braf Brap Brat1 Brca1 Brca2 Brcc3 Brd1 Brd10 Brd2
Brd3 Brd4 Brd7 Brd8 Brd9 Brdt Brf1 Brf2 Bri3 Bri3bp Bricd5 Brip1 Brix1 Brk1 Brme1 Brms1 Brms1l Brox Brpf1 Brwd1 Brwd3 Bscl2 Bsdc1 Bsg Bsn
Bsnd Bst2 Btaf1 Btbd1 Btbd10 Btbd19 Btbd2 Btbd6 Btbd7 Btbd8 Btbd9 Btd Btf3 Btf3l4 Btg1 Btg2 Btg3 Btla Btn1a1 Btn2a2 Btrc Bub1 Bub1b Bub3 Bud13
Bud23 Bud31 Bysl Bzw1 Bzw2 C130050O18Rik C1d C1galt1 C1galt1c1 C1qb C1qbp C1qc C1ql1 C1rb C1rl C1s1 C2 C2cd2 C2cd2l C2cd3 C2cd4a C2cd4c C2cd5 C3ar1 C4b
C5ar1 C5ar2 C730034F03Rik C8g Ca11 Ca12 Ca13 Ca2 Ca7 Ca8 Ca9 Caap1 Cab39 Cab39l Cabcoco1 Cabin1 Cables1 Cables2 Cabp1 Cabyr Cacfd1 Cacna1a Cacna1b Cacna1d Cacna1e
Cacna1g Cacna1s Cacna2d1 Cacna2d2 Cacnb1 Cacnb3 Cacng1 Cacng2 Cacng3 Cactin Cacul1 Cacybp Cad Cadm2 Cadps2 Cage1 Calcoco1 Calcrl Cald1 Calhm2 Calhm5 Calhm6 Calm1 Calm2 Calm3
Caln1 Calr Calr3 Calu Camk1 Camk1d Camk2b Camk2d Camk2n1 Camk2n2 Camkk1 Camkk2 Camkmt Camkv Caml Camsap1 Camsap2 Camta1 Camta2 Cand1 Cand2 Cant1 Canx Cap1 Capn1
Capn10 Capn15 Capn2 Capn3 Capn5 Capn7 Capn9 Capns1 Caprin1 Caprin2 Capza1 Capza2 Capzb Card10 Card11 Card19 Card6 Card9 Carf Carhsp1 Carinh Carm1 Carmil1 Carmil3 Carnmt1
Cars1 Cars2 Casc3 Casd1 Cask Caskin2 Casp1 Casp2 Casp3 Casp4 Casp6 Casp7 Casp8 Casp8ap2 Casp9 Cass4 Cast Castor1 Castor2 Casz1 Cat Catsper2 Catsperd Catspere2 Catsperg1
Cav2 Cavin4 Cbarp Cbfa2t2 Cbfa2t3 Cbfb Cbl Cblb Cblc Cbll1 Cbln1 Cbln2 Cbln3 Cbr1 Cbr3 Cbr4 Cbs Cbx1 Cbx2 Cbx4 Cbx5 Cbx6 Cbx7 Cbx8 Cby1
Cc2d1a Cc2d1b Ccar1 Ccar2 Ccbe1 Ccdc107 Ccdc112 Ccdc116 Ccdc117 Ccdc12 Ccdc120 Ccdc122 Ccdc124 Ccdc126 Ccdc127 Ccdc13 Ccdc134 Ccdc136 Ccdc137 Ccdc138 Ccdc14 Ccdc146 Ccdc148 Ccdc15 Ccdc150
Ccdc154 Ccdc157 Ccdc159 Ccdc162 Ccdc163 Ccdc167 Ccdc17 Ccdc170 Ccdc171 Ccdc174 Ccdc18 Ccdc180 Ccdc181 Ccdc184 Ccdc186 Ccdc191 Ccdc201 Ccdc22 Ccdc25 Ccdc28a Ccdc28b Ccdc30 Ccdc32 Ccdc33 Ccdc34
Ccdc38 Ccdc40 Ccdc43 Ccdc47 Ccdc50 Ccdc51 Ccdc57 Ccdc59 Ccdc6 Ccdc61 Ccdc62 Ccdc63 Ccdc66 Ccdc68 Ccdc69 Ccdc71 Ccdc71l Ccdc73 Ccdc77 Ccdc78 Ccdc7a Ccdc82 Ccdc85a Ccdc85b Ccdc85c
Ccdc86 Ccdc87 Ccdc88a Ccdc88b Ccdc88c Ccdc9 Ccdc90b Ccdc91 Ccdc92 Ccdc93 Ccdc97 Ccdc9b Cchcr1 Ccin Ccl12 Ccl2 Ccl20 Ccl24 Ccl25 Ccl3 Ccl4 Ccl7 Ccl9 Ccm2 Ccm2l
Ccn1 Ccn2 Ccn4 Ccna2 Ccnb1 Ccnb2 Ccnc Ccnd1 Ccnd2 Ccnd3 Ccndbp1 Ccne1 Ccne2 Ccnf Ccng1 Ccng2 Ccnh Ccni Ccnj Ccnjl Ccnk Ccnl1 Ccnl2 Ccno Ccnq
Ccnt1 Ccnt2 Ccny Ccnyl1 Ccp110 Ccpg1 Ccr5 Ccr6 Ccr7 Ccrl2 Ccs Ccsap Ccser2 Cct2 Cct3 Cct4 Cct5 Cct6b Cct7 Cct8 Ccz1 Cd101 Cd109 Cd14 Cd151
Cd164 Cd180 Cd19 Cd1d1 Cd2 Cd200r1 Cd200r4 Cd209d Cd22 Cd244a Cd247 Cd24a Cd27 Cd274 Cd28 Cd2ap Cd2bp2 Cd300a Cd300c Cd300c2 Cd300lb Cd300ld Cd300ld3 Cd300lf Cd302
Cd320 Cd33 Cd36 Cd37 Cd3d Cd3g Cd40 Cd44 Cd46 Cd47 Cd48 Cd5 Cd52 Cd53 Cd55 Cd55b Cd59b Cd63 Cd68 Cd69 Cd7 Cd72 Cd74 Cd79a Cd79b
Cd80 Cd81 Cd82 Cd83 Cd84 Cd86 Cd93 Cd96 Cd99l2 Cda Cdadc1 Cdan1 Cdc123 Cdc14a Cdc14b Cdc16 Cdc20 Cdc20b Cdc23 Cdc25a Cdc25b Cdc25c Cdc26 Cdc27 Cdc34
Cdc37 Cdc37l1 Cdc40 Cdc42 Cdc42bpb Cdc42bpg Cdc42ep2 Cdc42ep3 Cdc42ep4 Cdc42se1 Cdc42se2 Cdc45 Cdc50a Cdc5l Cdc6 Cdc7 Cdc73 Cdca2 Cdca3 Cdca4 Cdca5 Cdca7 Cdca7l Cdca8 Cdh1
Cdh15 Cdh17 Cdh23 Cdh24 Cdh4 Cdh6 Cdin1 Cdip1 Cdipt Cdiptos Cdk1 Cdk10 Cdk11b Cdk12 Cdk13 Cdk14 Cdk16 Cdk17 Cdk18 Cdk19 Cdk2 Cdk20 Cdk2ap1 Cdk4 Cdk5
Cdk5r1 Cdk5r2 Cdk5rap1 Cdk5rap2 Cdk5rap3 Cdk6 Cdk7 Cdk8 Cdk9 Cdkal1 Cdkl1 Cdkl2 Cdkl3 Cdkl4 Cdkl5 Cdkn1a Cdkn1b Cdkn1c Cdkn2a Cdkn2aip Cdkn2b Cdkn2c Cdkn2d Cdkn3 Cdnf
Cdon Cdpf1 Cdr2 Cdr2l Cds1 Cds2 Cdt1 Cdv3 Cdyl Cdyl2 Ceacam1 Cebpa Cebpb Cebpg Cebpz Cebpzos Cecr2 Celf1 Celf2 Celf3 Celf5 Celf6 Celsr2 Cemip Cemip2
Cenatac Cenpa Cenpb Cenpc1 Cenpe Cenpf Cenph Cenpi Cenpk Cenpl Cenpm Cenpn Cenpo Cenpp Cenpq Cenps Cenpt Cenpu Cenpv Cenpw Cenpx Cep104 Cep112 Cep120 Cep126
Cep128 Cep131 Cep135 Cep152 Cep162 Cep164 Cep170 Cep170b Cep19 Cep192 Cep20 Cep250 Cep290 Cep295 Cep350 Cep41 Cep44 Cep55 Cep57 Cep57l1 Cep63 Cep68 Cep70 Cep72 Cep76
Cep78 Cep83 Cep85 Cep85l Cep89 Cep95 Cep97 Cept1 Cercam Cerk Cerkl Cers2 Cers4 Cers5 Cers6 Cert1 Ces2e Ces2f Ces2g Cetn2 Cetn3 Cetn4 Cfap100 Cfap119 Cfap126
Cfap161 Cfap184 Cfap20 Cfap206 Cfap20dc Cfap210 Cfap221 Cfap251 Cfap298 Cfap300 Cfap36 Cfap410 Cfap44 Cfap45 Cfap46 Cfap52 Cfap54 Cfap57 Cfap58 Cfap61 Cfap69 Cfap74 Cfap77 Cfap97 Cfap97d1
Cfdp1 Cfh Cfi Cfl1 Cfl2 Cflar Cfp Cftr Cgas Cggbp1 Cgn Cgnl1 Cgref1 Cgrrf1 Chac1 Chac2 Chadl Chaf1a Chaf1b Champ1 Chchd1 Chchd2 Chchd2l2 Chchd3 Chchd4
Chchd5 Chchd6 Chchd7 Chd1 Chd1l Chd2 Chd3 Chd4 Chd5 Chd6 Chd7 Chd8 Chd9 Chek1 Chek2 Cherp Chfr Chi3l1 Chic2 Chid1 Chil5 Chka Chkb Chl1 Chm
Chmp1a Chmp1b2 Chmp2a Chmp2b Chmp3 Chmp4b Chmp5 Chmp6 Chmp7 Chn2 Chordc1 Chp1 Chpf Chpf2 Chpt1 Chrac1 Chrm1 Chrm3 Chrna9 Chrnb2 Chst10 Chst11 Chst12 Chst14 Chst15
Chst3 Chst8 Chsy1 Chsy3 Chtf18 Chtf8 Chtop Chuk Churc1 Ciao1 Ciao2a Ciao2b Ciao3 Ciapin1 Ciart Cib1 Cib2 Cibar1 Cibar2 Cic Ciita Cilk1 Cilp2 Cimap2 Cimap3
Cimip5 Cinp Cip2a Cipc Cirbp Cirsr Cisd1 Cisd2 Cisd3 Cish Cit Cited1 Cited2 Cited4 Ciz1 CK137956 Ckap2 Ckap2l Ckap4 Ckap5 Ckb Cklf Ckm Cks1b Cks2
Clasp1 Clasrp Clba1 Clca2 Clcc1 Clcf1 Clcn2 Clcn3 Clcn5 Clcn6 Clcn7 Cldn10 Cldn12 Cldn18 Cldn20 Cldn23 Cldn34b2 Cldn34c1 Cldn4 Cldnd1 Clec10a Clec12a Clec16a Clec2d Clec2i
Clec4a1 Clec4a2 Clec4a3 Clec4a4 Clec4b1 Clec4e Clec4g Clec4n Clec5a Clec7a Clhc1 Clic1 Clic4 Clint1 Clip1 Clk1 Clk2 Clk4 Cln3 Cln5 Cln6 Cln8 Clns1a Clock Clp1
Clpb Clpp Clptm1 Clptm1l Clpx Clspn Clstn3 Clta Cltb Cltc Clu Cluh Clybl Cma1 Cmah Cmas Cmc1 Cmc2 Cmc4 Cmip Cmklr1 Cmklr2 Cmpk1 Cmpk2 Cmss1
Cmtm3 Cmtm6 Cmtm7 Cmtm8 Cmtr1 Cmtr2 Cmya5 Cnbd2 Cnbp Cndp2 Cnep1r1 Cnih1 Cnih3 Cnih4 Cnksr1 Cnksr3 Cnn2 Cnn3 Cnnm2 Cnnm3 Cnnm4 Cnot1 Cnot10 Cnot11 Cnot12
Cnot2 Cnot3 Cnot4 Cnot6 Cnot6l Cnot7 Cnot8 Cnot9 Cnp Cnppd1 Cnpy1 Cnpy2 Cnpy3 Cnpy4 Cnr1 Cnr2 Cnrip1 Cnst Cntd1 Cntfr Cntln Cntn2 Cntnap5c Cntrl Cntrob
Coa3 Coa4 Coa5 Coa6 Coa7 Coa8 Coasy Cobll1 Cog1 Cog2 Cog3 Cog4 Cog5 Cog6 Cog7 Cog8 Coil Col11a2 Col15a1 Col1a1 Col23a1 Col25a1 Col26a1 Col27a1 Col2a1
Col4a1 Col4a2 Col5a1 Col7a1 Colec12 Colgalt1 Colq Commd1 Commd10 Commd1b Commd2 Commd3 Commd4 Commd5 Commd6 Commd7 Commd8 Commd9 Comt Comtd1 Cop1 Copa Copb1 Copb2 Cope
Copg1 Copg2 Coprs Cops2 Cops3 Cops4 Cops5 Cops6 Cops7a Cops7b Cops8 Cops9 Copz1 Copz2 Coq10b Coq2 Coq3 Coq4 Coq5 Coq6 Coq7 Coq8a Coq8b Coq9 Coro1a
Coro1b Coro1c Coro2a Coro2b Coro6 Coro7 Cotl1 Cox10 Cox11 Cox14 Cox15 Cox16 Cox17 Cox18 Cox19 Cox20 Cox4i1 Cox5a Cox5b Cox5b-ps Cox6a1 Cox6b1 Cox6b2 Cox6c Cox7a1
Cox7a2 Cox7a2l Cox7b Cox7c Cox8a Coxfa4 Coxfa4l2 Cp Cpap Cpd Cpe Cpeb2 Cpeb3 Cplane1 Cplane2 Cpm Cpne1 Cpne2 Cpne3 Cpne8 Cpox Cpped1 Cpsf1 Cpsf2 Cpsf3
Cpsf4 Cpsf4l Cpsf6 Cpsf7 Cpt1a Cpt1c Cpt2 Cptp Cr1l Cr2 Cracr2b Cradd Cramp1 Crat Crbn Crcp Creb1 Creb3 Creb3l1 Creb3l2 Creb5 Crebl2 Crebrf Crebzf Creg1
Creld1 Creld2 Crem Crhr1 Crim1 Crip1 Crip2 Cript Crispld2 Crk Crkl Crlf2 Crlf3 Crls1 Crmp1 Crnkl1 Crocc Crot Crtap Crtc1 Crtc2 Crtc3 Cry1 Cry2 Crybb1
Crybg1 Crybg2 Crygn Cryl1 Cryz Cryzl1 Cryzl2 Cs Csde1 Cse1l Csf1 Csf2ra Csf2rb Csf2rb2 Csf3r Csgalnact2 Csk Csn3 Csnk1a1 Csnk1d Csnk1e Csnk1g1 Csnk1g2 Csnk1g3 Csnk2a1
Csnk2a2 Csnk2b Cspg4 Cspg4b Cspp1 Csrnp1 Csrnp2 Csrp1 Csrp2 Cst3 Cst7 Csta1 Cstad Cstb Cstdc1 Cstdc2 Cstf1 Cstf2 Cstf2t Cstf3 Ct55 Ctbp1 Ctbp2 Ctbs Ctc1
Ctcf Ctdnep1 Ctdp1 Ctdsp1 Ctdsp2 Ctdspl Ctdspl2 Cth Ctif Ctla2a Ctla2b Ctla4 Ctnna1 Ctnna3 Ctnnal1 Ctnnb1 Ctnnbip1 Ctnnbl1 Ctnnd1 Ctns Ctps1 Ctps2 Ctr9 Ctrc Ctsa
Ctsb Ctsc Ctsd Ctse Ctsh Ctsl Ctso Ctss Ctsz Cttn Ctu1 Ctu2 Ctxn1 Cuedc1 Cuedc2 Cul1 Cul2 Cul3 Cul4a Cul4b Cul5 Cul7 Cul9 Cuta Cutal
Cutc Cux1 Cux2 Cwc15 Cwc22 Cwc25 Cwc27 Cwf19l1 Cwf19l2 Cx3cl1 Cx3cr1 Cxcl1 Cxcl10 Cxcl11 Cxcl14 Cxcl16 Cxcl2 Cxcl5 Cxcr2 Cxcr3 Cxcr4 Cxcr5 Cxxc1 Cxxc4 Cxxc5
Cyb561 Cyb561a3 Cyb561d1 Cyb561d2 Cyb5a Cyb5b Cyb5d1 Cyb5d2 Cyb5r1 Cyb5r2 Cyb5r3 Cyb5r4 Cyb5rl Cyba Cybb Cybc1 Cyc1 Cycs Cyfip1 Cyfip2 Cyhr1 Cyld Cyp1b1 Cyp20a1 Cyp27a1
Cyp2ab1 Cyp2c23 Cyp2j9 Cyp2r1 Cyp2s1 Cyp2u1 Cyp2w1 Cyp39a1 Cyp3a13 Cyp46a1 Cyp4f13 Cyp4f16 Cyp4f17 Cyp4f18 Cyp4v3 Cyp51 Cyren Cyrib Cysrt1 Cystm1 Cyth1 Cyth2 Cyth3 Cyth4 Cytip
Cyyr1 Czib D16Ertd472e D17H6S53E D2hgdh D330020A13Rik D3Ertd751e D5Ertd579e D630036H23Rik D630045J12Rik D6Ertd527e D7Ertd443e D8Ertd738e D930020B18Rik D930048N14Rik Daam1 Dab2 Dab2ip Dact3 Dad1 Dag1 Dagla Daglb Dalrd3 Dap
Dap3 Dapk1 Dapk3 Dapp1 Dars1 Dars2 Daxx Dazap1 Dazap2 Dbf4 Dbi Dbil5 Dbndd2 Dbnl Dbp Dbr1 Dbt Dcaf1 Dcaf10 Dcaf11 Dcaf12 Dcaf13 Dcaf15 Dcaf17 Dcaf4
Dcaf5 Dcaf6 Dcaf7 Dcaf8 Dcakd Dcbld1 Dcbld2 Dchs1 Dck Dclk2 Dclre1a Dclre1b Dclre1c Dcp1a Dcp1b Dcp2 Dcph1 Dcps Dcst1 Dctd Dctn1 Dctn2 Dctn3 Dctn4 Dctn5
Dctn6 Dctpp1 Dcun1d1 Dcun1d2 Dcun1d3 Dcun1d4 Dcun1d5 Dcxr Dda1 Ddah1 Ddah2 Ddb1 Ddb2 Ddc Ddhd1 Ddhd2 Ddi2 Ddias Ddit3 Ddit4 Ddit4l Ddost Ddr1 Ddrgk1 Ddt
Ddx1 Ddx10 Ddx11 Ddx17 Ddx18 Ddx19a Ddx19b Ddx20 Ddx21 Ddx23 Ddx24 Ddx25 Ddx27 Ddx31 Ddx39a Ddx39b Ddx3x Ddx3y Ddx41 Ddx42 Ddx43 Ddx46 Ddx47 Ddx49 Ddx50
Ddx51 Ddx52 Ddx54 Ddx55 Ddx56 Ddx59 Ddx6 Ddx60 Deaf1 Decr1 Decr2 Dedd Dedd2 Def6 Def8 Defb30 Defb42 Degs1 Dek Dele1 Dennd10 Dennd11 Dennd1a Dennd1b Dennd1c
Dennd2a Dennd2b Dennd2c Dennd2d Dennd3 Dennd4a Dennd4b Dennd4c Dennd5a Dennd6a Dennd6b Denr Depdc1a Depdc1b Depdc5 Depdc7 Depp1 Deptor Dera Derl1 Derl2 Derl3 Derpc Des Desi1
Desi2 Det1 Dexi Dffa Dffb Dgat1 Dgat2 Dgcr2 Dgcr6 Dgcr8 Dgka Dgkd Dgke Dgkg Dgkh Dgkq Dgkz Dglucy Dguok Dhcr24 Dhcr7 Dhdds Dhdh Dhfr Dhodh
Dhps Dhrs1 Dhrs11 Dhrs13 Dhrs3 Dhrs4 Dhrs7 Dhrs7b Dhrs9 Dhtkd1 Dhx15 Dhx16 Dhx29 Dhx30 Dhx32 Dhx33 Dhx34 Dhx35 Dhx36 Dhx37 Dhx38 Dhx40 Dhx57 Dhx58 Dhx8
Dhx9 Diablo Diaph1 Diaph2 Diaph3 Dicer1 Dido1 Dimt1 Dip2a Dip2b Dip2c Dipk1a Dipk1b Dipk2a Diras2 Dis3 Dis3l Dis3l2 Disc1 Disp1 Disp2 Disp3 Dixdc1 Dkc1 Dkkl1
Dlc1 Dld Dlec1 Dlg1 Dlg3 Dlg5 Dlgap4 Dlgap5 Dll1 Dll3 Dlst Dlx1 Dlx2 Dlx4 Dlx5 Dmac1 Dmac2 Dmac2l Dmap1 Dmpk Dmrt2 Dmtf1 Dmtn Dmwd Dmxl1
Dmxl2 Dna2 Dnaaf1 Dnaaf10 Dnaaf19 Dnaaf2 Dnaaf3 Dnaaf4 Dnaaf5 Dnah1 Dnah10 Dnah14 Dnah17 Dnah2 Dnai1 Dnai3 Dnai4 Dnai7 Dnaja1 Dnaja2 Dnaja3 Dnajb1 Dnajb11 Dnajb12 Dnajb14
Dnajb2 Dnajb4 Dnajb5 Dnajb6 Dnajb9 Dnajc1 Dnajc10 Dnajc11 Dnajc12 Dnajc13 Dnajc14 Dnajc15 Dnajc16 Dnajc17 Dnajc18 Dnajc19 Dnajc2 Dnajc21 Dnajc24 Dnajc25 Dnajc27 Dnajc28 Dnajc3 Dnajc30 Dnajc4
Dnajc5 Dnajc6 Dnajc7 Dnajc8 Dnajc9 Dnal4 Dnali1 Dnase1 Dnase1l1 Dnase1l2 Dnase1l3 Dnase2a Dner Dnhd1 Dnlz Dnm1 Dnm1l Dnm2 Dnm3 Dnmbp Dnmt1 Dnmt3a Dnpep Dnph1 Dnttip1
Dnttip2 Dock1 Dock10 Dock11 Dock2 Dock4 Dock6 Dock7 Dock8 Dock9 Dohh Dok1 Dok2 Dok3 Dok4 Dolk Dolpp1 Donson Dop1a Dop1b Dot1l Dpagt1 Dpcd Dpep2 Dpf1
Dpf2 Dpf3 Dph1 Dph2 Dph3 Dph5 Dph6 Dph7 Dpm1 Dpm2 Dpm3 Dpp3 Dpp4 Dpp7 Dpp8 Dpp9 Dppa5a Dpy19l1 Dpy19l3 Dpy19l4 Dpy30 Dpysl2 Dpysl3 Dpysl5 Dqx1
Dr1 Dram1 Dram2 Drap1 Drc1 Drc10 Drc11 Drc2 Drc3 Drc7 Drc8 Drg1 Drg2 Drgx Drosha Dsc2 Dscc1 Dse Dsel Dsg2 Dsn1 Dst Dstn Dstyk Dtd1
Dtd2 Dthd1 Dtl Dtnb Dtwd1 Dtwd2 Dtx1 Dtx2 Dtx3l Dtx4 Dtymk Duox1 Duox2 Duoxa2 Dus1l Dus2 Dus3l Dus4l Dusp1 Dusp10 Dusp11 Dusp12 Dusp13 Dusp14 Dusp15
Dusp16 Dusp18 Dusp19 Dusp2 Dusp22 Dusp23 Dusp28 Dusp3 Dusp4 Dusp5 Dusp6 Dusp7 Dusp8 Dusp9 Dut Dux Dvl1 Dvl2 Dvl3 Dxo Dym Dync1h1 Dync1i2 Dync1li1 Dync1li2
Dync2h1 Dync2i1 Dync2li1 Dynll1 Dynll2 Dynlrb1 Dynlrb2 Dynlt1 Dynlt2b Dynlt3 Dynlt4 Dyrk1a Dyrk1b Dyrk2 Dyrk3 Dzank1 Dzip1 Dzip3 E030030I06Rik E130114P18Rik E130116L18Rik E130208F15Rik E2f1 E2f2 E2f3
E2f4 E2f5 E2f6 E2f7 E2f8 E4f1 Eaf1 Eaf2 Eapp Ears2 Ebag9 Ebf1 Ebf2 Ebf4 Ebi3 Ebna1bp2 Ebp Ebpl Ecd Ece1 Ece2 Ecel1 Ech1 Echdc1 Echdc2
Echdc3 Echs1 Eci1 Eci2 Ecm1 Ecpas Ecsit Ect2 Eda2r Edaradd Edc3 Edc4 Eddm13 Edem1 Edem2 Edem3 Edf1 Edil3 Edn1 Edrf1 Eea1 Eed Eef1a1 Eef1a2 Eef1akmt1
Eef1akmt2 Eef1akmt3 Eef1akmt4 Eef1b2 Eef1d Eef1e1 Eef1g Eef2 Eef2k Eef2kmt Eefsec Eeig1 Eeig2 Eepd1 Efcab11 Efcab14 Efcab3 Efcab7 Efcab9 Efcc1 Efemp1 Efemp2 Efhb Efhc1 Efhd2
Efl1 Efna1 Efna2 Efna3 Efna4 Efnb1 Efnb2 Efr3a Efr3b Efs Eftud2 Egf Egfl7 Egfr Egln1 Egln2 Egln3 Egr1 Egr2 Egr3 Ehbp1 Ehbp1l1 Ehd1 Ehd2 Ehd3
Ehd4 Ehhadh Ehmt1 Ehmt2 Ei24 Eid1 Eid2 Eid2b Eif1 Eif1a Eif1ad Eif1b Eif2a Eif2ak1 Eif2ak2 Eif2ak3 Eif2ak4 Eif2b1 Eif2b2 Eif2b3 Eif2b4 Eif2b5 Eif2d Eif2s1 Eif2s2
Eif2s3x Eif2s3y Eif3a Eif3b Eif3c Eif3d Eif3e Eif3f Eif3g Eif3h Eif3i Eif3j1 Eif3k Eif3l Eif3m Eif4a1 Eif4a2 Eif4a3 Eif4b Eif4e Eif4e2 Eif4ebp1 Eif4ebp2 Eif4enif1 Eif4g1
Eif4g2 Eif4g3 Eif4h Eif5 Eif5a Eif5b Eif6 Eipr1 Elac1 Elac2 Elapor1 Elavl1 Elavl2 Elf1 Elf2 Elf3 Elf4 Elk1 Elk3 Elk4 Ell Ell2 Ell3 Elmo1 Elmo2
Elmo3 Elmod2 Elmod3 Eloa Elob Eloc Elof1 Elovl1 Elovl2 Elovl4 Elovl5 Elovl6 Elovl7 Elp1 Elp2 Elp3 Elp4 Elp5 Elp6 Emb Emc1 Emc10 Emc2 Emc3 Emc4
Emc6 Emc7 Emc8 Emc9 Emd Eme1 Eme2 Emg1 Emid1 Emilin2 Eml1 Eml2 Eml3 Eml4 Eml5 Eml6 Emp1 Emp3 Emsy Emx2 En1 Enah Enc1 Endog Endov
Eng Engase Enho Enkd1 Enkur Eno1 Eno2 Eno4 Enoph1 Enox1 Enox2 Enpp1 Enpp4 Ensa Enthd1 Entpd1 Entpd5 Entpd6 Entpd7 Entr1 Entrep3 Eny2 Eogt Eomes Ep300
Ep400 Epas1 Epb41 Epb41l1 Epb41l2 Epb41l4a Epb41l4b Epb41l5 Epb42 Epc1 Epc2 Epcam Epdr1 Epg5 Epha2 Epha7 Ephb3 Ephb4 Ephb6 Ephx1 Ephx2 Epm2aip1 Epn1 Epn2 Epo
Epop Epor Eprs1 Eps15 Eps15l1 Eps8 Eps8l2 Epsti1 Eral1 Erap1 Erbb2 Erbb3 Erbin Erc1 Ercc1 Ercc2 Ercc3 Ercc4 Ercc5 Ercc6 Ercc6l Ercc6l2 Ercc8 Erg28 Ergic1
Ergic2 Ergic3 Erh Eri1 Eri2 Eri3 Erich1 Erich2 Erich6b Erlec1 Erlin1 Erlin2 Ermp1 Ern1 Ero1a Ero1b Erp29 Erp44 Errfi1 Esam Esco1 Esco2 Esd Esf1 Esp6
Espl1 Espn Esr1 Esrp2 Esrra Esrrb Ess2 Esyt1 Esyt2 Esyt3 Etaa1 Etf1 Etfa Etfb Etfbkmt Etfdh Etfrf1 Etl4 Etnk1 Etnk2 Ets1 Ets2 Etv1 Etv3 Etv4
Etv5 Etv6 Eva1b Eva1c Evc Evi2a Evi2b Evi5 Evi5l Evl Evpl Ewsr1 Exd1 Exd2 Exo1 Exo5 Exoc1 Exoc2 Exoc3 Exoc4 Exoc5 Exoc6b Exoc7 Exoc8 Exog
Exosc1 Exosc10 Exosc2 Exosc3 Exosc4 Exosc5 Exosc7 Exosc8 Exosc9 Ext1 Ext2 Extl1 Extl2 Extl3 Eya1 Eya2 Eya3 Eya4 Ezh1 Ezh2 Ezr F11r F2rl1 F3 F5
F8 F8a Fa2h Faah Faap100 Faap20 Faap24 Fabp1 Fabp4 Fabp5 Fadd Fads1 Fads2 Fads3 Faf1 Faf2 Fah Fahd1 Fahd2a Faim Fam107b Fam110a Fam111a Fam114a1 Fam114a2
Fam117a Fam117b Fam120a Fam120b Fam120c Fam131a Fam133b Fam135a Fam13a Fam13b Fam13c Fam149b Fam151b Fam161a Fam161b Fam162a Fam163b Fam167a Fam167b Fam168a Fam168b Fam169b Fam171a1 Fam171b Fam174a
Fam174c Fam181b Fam185a Fam193a Fam193b Fam204a Fam20a Fam20b Fam20c Fam216a Fam217b Fam219a Fam219b Fam220a Fam221a Fam221b Fam222a Fam222b Fam227a Fam227b Fam228b Fam229b Fam234a Fam234b Fam241b
Fam24a Fam32a Fam3a Fam3b Fam3c Fam43a Fam47e Fam50a Fam50b Fam53a Fam53b Fam53c Fam72a Fam76a Fam76b Fam78a Fam78b Fam89a Fam89b Fam8a1 Fam90a1b Fam91a1 Fam98a Fam98b Fam98c
Fan1 Fanca Fancb Fancc Fancd2 Fance Fancf Fancg Fanci Fancl Fancm Fank1 Far1 Farp1 Farp2 Fars2 Farsa Farsb Fas Fasl Fasn Fastk Fastkd1 Fastkd2 Fastkd3
Fastkd5 Fat1 Fat4 Fau Faxc Fbf1 Fbh1 Fbl Fblim1 Fbln1 Fbln2 Fbp2 Fbrsl1 Fbxl12 Fbxl13 Fbxl14 Fbxl15 Fbxl17 Fbxl18 Fbxl19 Fbxl2 Fbxl20 Fbxl21 Fbxl3 Fbxl4
Fbxl5 Fbxl6 Fbxl8 Fbxl9 Fbxo10 Fbxo11 Fbxo17 Fbxo2 Fbxo21 Fbxo22 Fbxo24 Fbxo25 Fbxo27 Fbxo28 Fbxo3 Fbxo30 Fbxo31 Fbxo32 Fbxo33 Fbxo34 Fbxo36 Fbxo38 Fbxo4 Fbxo40 Fbxo42
Fbxo43 Fbxo44 Fbxo45 Fbxo46 Fbxo47 Fbxo48 Fbxo5 Fbxo6 Fbxo7 Fbxo8 Fbxo9 Fbxw10 Fbxw11 Fbxw17 Fbxw2 Fbxw4 Fbxw5 Fbxw7 Fbxw8 Fbxw9 Fcer2a Fcf1 Fcgbp Fcgr1 Fcgr2b
Fcgr3 Fcgr4 Fcho1 Fcho2 Fchsd1 Fchsd2 Fcmr Fcor Fcrl1 Fcrl5 Fcrla Fcsk Fdft1 Fdps Fdx1 Fdxacb1 Fdxr Fech Fem1a Fem1b Fem1c Fen1 Fer1l4 Fermt1 Fermt2
Fermt3 Ferry3 Fes Fetub Fez1 Fez2 Fezf1 Fgd2 Fgd3 Fgd4 Fgd5 Fgd6 Fgf1 Fgf13 Fgf18 Fgf6 Fgf9 Fgfr1 Fgfr1op2 Fgfr2 Fgfr3 Fgfr4 Fgfrl1 Fggy Fgr
Fh1 Fhad1 Fhdc1 Fhip1b Fhip2a Fhip2b Fhit Fhl2 Fhl3 Fhl4 Fhod1 Fhod3 Fibp Ficd Fig4 Fignl1 Filip1l Fip1l1 Fis1 Fitm2 Fiz1 Fkbp10 Fkbp15 Fkbp1a Fkbp1b
Fkbp2 Fkbp3 Fkbp4 Fkbp5 Fkbp7 Fkbp8 Fkbp9 Fkbpl Fkrp Fktn Flad1 Flcn Fli1 Flii Flna Flnb Flnc Flot1 Flot2 Flrt2 Flt3 Flt3l Flvcr1 Flywch1 Fmc1
Fmn1 Fmn2 Fmnl1 Fmnl2 Fmnl3 Fmo5 Fmr1 Fn1 Fn3k Fn3krp Fnbp1 Fnbp1l Fnbp4 Fndc1 Fndc11 Fndc3a Fndc3b Fndc8 Fnip1 Fnip2 Fnta Fntb Focad Folr1 Fos
Fosb Fosl1 Fosl2 Foxa1 Foxa3 Foxc1 Foxc2 Foxd2 Foxe1 Foxh1 Foxj1 Foxj2 Foxj3 Foxk1 Foxk2 Foxm1 Foxn1 Foxn2 Foxn3 Foxn4 Foxo1 Foxo3 Foxo4 Foxo6 Foxp1
Foxp2 Foxp3 Foxp4 Foxq1 Foxr1 Foxred1 Foxred2 Fpgs Fpgt Fpr1 Fra10ac1 Frat1 Frat2 Frem2 Frg1 Frg2f1 Frmd4a Frmd4b Frmd5 Frmd6 Frmd8 Frrs1 Frs2 Frs3 Fry
Fryl Fsbp Fscn1 Fsd1l Fsip1 Fstl1 Fstl3 Fth1 Ftl1 Fto Ftsj1 Ftsj3 Fubp1 Fubp3 Fuca1 Fuca2 Fundc1 Fundc2 Fuom Furin Fus Fut10 Fut7 Fut8 Fut9
Fuz Fv1 Fxn Fxr1 Fxr2 Fxyd2 Fxyd3 Fxyd5 Fyco1 Fyn Fyttd1 Fzd1 Fzd2 Fzd3 Fzd4 Fzd5 Fzd6 Fzd7 Fzd8 Fzd9 Fzr1 G2e3 G3bp1 G3bp2 G430095P16Rik
G6pc3 G6pdx Gaa Gab1 Gabarap Gabarapl1 Gabarapl2 Gabpa Gabpb1 Gabpb2 Gabrb2 Gabre Gad1 Gadd45a Gadd45b Gadd45g Gak Gal3st4 Gale Galk1 Galk2 Galm Galns Galnt1 Galnt10
Galnt11 Galnt12 Galnt14 Galnt17 Galnt2 Galnt3 Galnt4 Galnt6 Galnt7 Galnt9 Galr2 Galr3 Galt Gamt Gan Ganab Ganc Gap43 Gapdh Gapdhs Gapt Gapvd1 Gar1 Garem1 Garin1a
Garin1b Garin3 Garin5a Garnl3 Garre1 Gars1 Gart Gas1 Gas2 Gas2l1 Gas2l2 Gas2l3 Gas7 Gask1b Gata3 Gata6 Gatad1 Gatad2a Gatad2b Gatb Gatc Gatd1 Gatd3a Gba1 Gba2
Gbe1 Gbf1 Gbp2 Gbp4 Gbp5 Gbp6 Gbp7 Gbp8 Gbp9 Gbx2 Gcat Gcc1 Gcc2 Gcdh Gcfc2 Gch1 Gchfr Gclc Gclm Gcn1 Gcnt1 Gcnt2 Gcsh Gda Gdap2
Gde1 Gdf11 Gdf15 Gdf7 Gdf9 Gdi1 Gdi2 Gdnf Gdpd1 Gdpd5 Gdpgp1 Gem Gemin2 Gemin4 Gemin5 Gemin6 Gemin7 Gemin8 Gen1 Get1 Get3 Get4 Gfap Gfi1b Gfm1
Gfm2 Gfod1 Gfod2 Gfpt1 Gfra1 Gfus Gga1 Gga2 Gga3 Ggact Ggct Ggcx Ggh Ggn Ggnbp1 Ggnbp2 Ggps1 Ggt1 Ggt5 Ggt6 Ggt7 Ggta1 Ghdc Ghitm Ghr
Ghrh Gid4 Gid8 Gigyf2 Gimap1 Gimap4 Gimap5 Gimap6 Gimap7 Gimap8 Gimap9 Gin1 Ginm1 Gins1 Gins2 Gins3 Gins4 Gipc1 Git1 Git2 Gja1 Gja4 Gja5 Gjb3 Gjb4
Gjb5 Gjc1 Gk Gk5 Gkap1 Gla Glb1 Glb1l Glb1l2 Glcci1 Glce Gle1 Glg1 Gli1 Gli3 Glipr1 Glipr2 Glis2 Glis3 Glmn Glmp Glo1 Glod4 Glp1r Glp2r
Glra1 Glrp1 Glrx Glrx2 Glrx3 Glrx5 Gls Gls2 Glt28d2 Glt6d2 Glt8d1 Gltp Glud1 Glul Glyat Glyr1 Gm10160 Gm10190 Gm10300 Gm10306 Gm10382 Gm10384 Gm10392 Gm10428 Gm10447
Gm10549 Gm10642 Gm10643 Gm10644 Gm10699 Gm10715 Gm10717 Gm10718 Gm10719 Gm10720 Gm10722 Gm10762 Gm10778 Gm10801 Gm10837 Gm10840 Gm10941 Gm10964 Gm11146 Gm11168 Gm11175 Gm11992 Gm12258 Gm12353 Gm14137

Transcription factor: Tp53 (transformation related protein 53)
